thiosulfate transmembrane transporter activity
Homo sapiens, Gene Ontology annotations

Enables the transfer of thiosulfate ions, HS2O3(1-), from one side of a membrane to the other.

Identifier: GO:0015117
Synonyms: thiosulphate transporter activity
Parent terms: is a sulfur compound transmembrane transporter activity
Aspect: molecular function
Evidence codes: IBA biological aspect of ancestor

Genes annotated directly (1):
- SLC25A10 (solute carrier family 25 member 10): enables, IBA
